# AK4

Organism: Homo sapiens
Source: miEAA, miRTarBase mature

microRNAs (43):
hsa-let-7a-5p hsa-let-7b-5p hsa-let-7c-5p hsa-let-7d-5p hsa-let-7e-5p hsa-let-7f-5p hsa-let-7g-5p hsa-let-7i-5p hsa-miR-122b-5p hsa-miR-142-3p hsa-miR-202-3p hsa-miR-219b-3p hsa-miR-24-3p hsa-miR-26b-5p hsa-miR-342-3p hsa-miR-3613-3p hsa-miR-3686 hsa-miR-3714 hsa-miR-3927-3p hsa-miR-3929 hsa-miR-4280 hsa-miR-4458 hsa-miR-4478 hsa-miR-4484 hsa-miR-4500
hsa-miR-4519 hsa-miR-4650-3p hsa-miR-4668-5p hsa-miR-4711-3p hsa-miR-485-5p hsa-miR-5010-3p hsa-miR-5197-3p hsa-miR-548an hsa-miR-592 hsa-miR-665 hsa-miR-6768-3p hsa-miR-6821-5p hsa-miR-6831-5p hsa-miR-6884-5p hsa-miR-7160-5p hsa-miR-7162-3p hsa-miR-95-5p hsa-miR-98-5p
